microRNA set: CNIH2
Species: Homo sapiens
Database: miEAA, NPInter mature

microRNAs (14):
- hsa-miR-1205
- hsa-miR-1224-3p
- hsa-miR-1286
- hsa-miR-1321
- hsa-miR-154-3p
- hsa-miR-1912-3p
- hsa-miR-198
- hsa-miR-3065-3p
- hsa-miR-3190-5p
- hsa-miR-3197
- hsa-miR-455-3p
- hsa-miR-485-3p
- hsa-miR-487a-3p
- hsa-miR-875-3p
